GO0048661 positive regulation of smooth muscle cell proliferation
Mus musculus, miEAA, miRWalk GO mature

microRNAs (43):
mmu-let-7a-5p, mmu-let-7b-5p, mmu-miR-101a-3p, mmu-miR-106b-5p, mmu-miR-122-5p, mmu-miR-124-3p, mmu-miR-125b-5p, mmu-miR-136-5p, mmu-miR-142a-3p, mmu-miR-146a-5p, mmu-miR-149-5p, mmu-miR-150-5p, mmu-miR-15a-5p, mmu-miR-16-5p, mmu-miR-17-5p, mmu-miR-181a-5p, mmu-miR-199a-3p, mmu-miR-19b-3p, mmu-miR-1a-3p, mmu-miR-200a-3p, mmu-miR-200b-3p, mmu-miR-200c-3p, mmu-miR-206-3p, mmu-miR-20a-5p, mmu-miR-20b-5p,
mmu-miR-219a-5p, mmu-miR-223-3p, mmu-miR-24-3p, mmu-miR-26a-5p, mmu-miR-298-5p, mmu-miR-30a-5p, mmu-miR-31-5p, mmu-miR-324-3p, mmu-miR-340-5p, mmu-miR-351-5p, mmu-miR-362-5p, mmu-miR-425-5p, mmu-miR-429-3p, mmu-mir-483, mmu-miR-758-3p, mmu-miR-7b-5p, mmu-miR-9-5p, mmu-miR-93-5p
